Transcription factor: RFX6 (regulatory factor X6)
Species: Homo sapiens
Database: ChEA3 tissue library, lymphatic
Content: genes co-expressed with the factor in samples of this tissue

Co-expressed genes (300):
NXF2B NXF2 XAGE1B XAGE1A OR2G2 SLC6A19 CT47A12 DYTN CFAP65 NPSR1 OR52D1 SUN5 OR2T6 OR51L1 OR10H3 OR51A7 OR4F17 SATL1 SLC6A18 SORCS3 KRTAP20-1 FSHR OR52K1 OR6X1 DRD2
OR2F2 SCN10A KRT39 OR2M7 ABCC12 MBD3L3 OR52M1 OR4S1 OR8G1 GABRR1 DSG4 GPR50 OR51T1 UMOD NLRP13 OR2F1 GPRC6A CNGA3 LYZL2 POTEB3 MROH2B GAGE2A KIR3DP1 FBN3 HYDIN
OR10H4 SPATA31F1 GAGE2E HTR3D MDGA2 OR6Q1 OR6K6 OR4F8P BX072566.1 OR8G2P ZAN NXF5 CYP2A13 OR4F15 OR5L1 CSHL1 BPIFB6 OR5AR1 SPATA31F2P OR2M4 TGM7 DSCAM TAS1R2 MC3R SSX3
MUC12 OR4A16 RPTN OR2AG1 OR10G7 CTD-2200P10.1 NBPF6 OR2M3 PRAMEF25 OR51D1 MUC17 TTLL6 OR52K2 SPATA31D3 OR10G8 OR1S2 OR1N2 SAGE1 AMY2A LGALS13 GOLGA6D MUC2 OR4D5 SLC22A24 BPIFC
OR10H2 OR51F2 GCM2 CPNE9 OR1S1 ELSPBP1 MYH6 ATP13A5 NXPE4 SPPL2C CLCN1 PRR21 DEFB128 ITIH6 ATP4A OR2G3 VWA3A PASD1 GOLGA6B DSPP KRTAP6-3 RP11-652G5.1 TBC1D21 MTNR1A OR51A4
LCN9 GOLGA6A GPR149 OR51I2 FRMPD2B OR2A12 PRAMEF18 OR2A2 OR2A14 OR5M10 OR4F4 TAF1L OR5M1 TRIM53CP ZP4 SPATA16 BPIFB3 TACR3 MROH5 KRT76 PRAMEF12 OR52I2 OR5T3 HCRTR2 OR1J2
OR2M2 COL6A5 FRG2EP TGM6 CWH43 C1orf94 LRRC74A SPATA19 CLCNKB PAK5 OR4X2 CT476828.11 CT476828.22 GOLGA6C OR5T1 DEFB103B CIB4 OR2T7 OR5T2 DEFB107B CATSPER4 OR4K17 OR4C16 CT45A7 OR1I1
TECTA CRISP1 DNAI1 OR4M1 OR11H12 OPN4 REG4 OR2T4 PRAMEF20 SPATA31A1 OR4C9P TRIM49C CATSPERD OR10G9 OR1A1 OR1J4 SSX4 SSX4B OR5L2 OR7C2 WDR87 OTOGL SLC17A6 OR4C46 OR10H5
OR10A7 OR4B1 ITGAD CFAP43 TMEM132D OR10H1 RP11-578F21.4 KRTAP6-1 OR9Q2 OR5K3 TRPC7 MYO1A ADGRG4 KRTAP9-2 KRT3 OR4C3 OR2V2 TRIM42 MYH13 HNRNPCL3 KCNK18 OR4C10P POTEE GABRB1 KIR2DP1
DEFB104B OR2M1P OR5H1 SPATA31C2 OR5D18 LPA SPACA5 OR10G4 OR10Z1 OR14C36 MARCO SPAG11A OR8U1 FLG2 DCAF8L1 OR52L1 UGT2B27P TBX22 TRIM77 UBTFL7 ARSH ALDH7A1P1 DEFB106B PRSS54 HYDIN2
OR6V1 SPATA31D1 DEFB105B SLC22A14 GRID2 POTED EGF SSX2 PRAMEF22 SPANXN5 OR51G1 CSH2 TRIM48 SSX8P DNAH12 OR10J1 OR5K4 RHO OR8B8 REXO1L6P SLC5A7 OR8A1 OR4X1 CTAGE6 OPN5
TRIM49B OR5A1 POTEH SPHKAP AC068042.1 ADCY8 OR1L1 INTS6P1 POM121L2 ALK OR2T5 DEFB119 PPBPP1 OR5H14 GABRG2 RXFP3 SPATA31A6 SERPINA13P KRT35 POTEB OR10J3 OR56A4 OR6B2 FAM149B1P1 OR4Q3
